# Leukemia_Mullighan07_838genes

Organism: Homo sapiens
Source: GeneSigDB
Tissue: Leukemia
Study organism: Human
Platform: affy_U133A
Source paper: PMID 17597811, SuppTable61

Supplementary Table 6. 838 U133A probe sets differentially expressed between MLL-rearranged and MLL-wild type  NPM1-wild type pediatric AML cases

Genes (706):
ABCA7, ABCA8, ABCB1, ABCC4, ABHD10, ABHD17A, ABHD2, ABR, AC026703.1, ACACA, ACTR2, ADARB1, ADCY7, ADCY9, ADK, ADRB2, ADRM1, AGRN, AK2, AKAP9, AKR7A2, AKR7A3, AKT2, AL355922.1, AL590822.1,
ALAD, ALDH3A2, ALDH3B1, ANKLE2, AP1B1, AP1S2, APBB1IP, APOBR, APOC2, APP, ARAP2, AREG, ARFGEF1, ARHGAP1, ARHGAP11A, ARHGAP45, ARHGEF3, ARHGEF40, ARL6IP5, ARPC2, ARPC4-TTLL3, ASPSCR1, ASS1, ASXL1, ATG3,
ATP1B1, ATP2A2, ATP2A3, ATP2C1, ATP6V0C, ATP6V0E1, ATP6V1D, ATP8B4, ATRX, ATXN1, B4GALT6, BAALC, BAIAP3, BARX2, BATF, BCAP29, BCAT1, BCRP6, BEGAIN, BEST1, BID, BLOC1S1, BMAL1, BMI1, BRD8,
BTG3, BTN3A3, C11orf21, C1RL, CACNG5, CAMKK2, CAND2, CAPG, CASP1, CAT, CAVIN1, CBFB, CCL23, CCND3, CCNG1, CCR1, CD1E, CD200, CD2BP2, CD300C, CD302, CD34, CD3D, CD96, CD99,
CDC42EP3, CDH16, CDH4, CEBPA, CEBPG, CEMIP, CEP164, CEP170P1, CERS4, CES1, CETP, CFDP1, CHD1L, CHD3, CHI3L1, CIAO1, CKB, CLASP2, CLCN7, CLIC4, CLMN, CLN3, CLTB, CLTCL1, CNIH4,
CNPY3, COLGALT1, COMMD4, COMMD8, COQ2, COX8A, CSAD, CSN3, CSTA, CTBS, CTDSPL, CTSA, CTSL, CXCL2, CXCL8, CXCR2, CXCR4, CYBA, CYP2E1, CYP4F2, CYTH4, CYTL1, DAB2, DACH1, DAPK1,
DBN1, DCPS, DCUN1D4, DDT, DDX23, DDX49, DENND2D, DEPTOR, DEXI, DHRS3, DHRS7B, DLEU1, DMAC2, DMXL1, DNAH2, DNAJC1, DNAJC12, DNPH1, DNTTIP2, DPEP2, DPT, DUSP14, DUSP7, EAF2, ECHDC2,
ECI1, EDN2, EEF1D, EFCAB6, EFHD2, EGFL7, EGR3, EHBP1L1, EIF2AK2, EIF4E2, EIF4EBP2, ELF3, ELF4, ELMO1, ELMO3, EML2, ENDOD1, ENO1, EPS15, ESPL1, EVI2B, EXOSC4, FADD, FAH, FAM120A,
FAM171A1, FAM53B, FBP1, FBXW4, FCGR1A, FDFT1, FES, FEZ1, FGFR1, FLNA, FOSL2, FRAT2, FSCN1, FUT7, FXYD6, FZD2, GAA, GALNT1, GAS7, GGT5, GIT2, GLG1, GLS, GLYR1, GNA12,
GNA14, GNPTAB, GNS, GOLGA8IP, GPS2, GRB2, GRIK5, GRK6, GRN, GSDMB, GSK3B, GTPBP1, GTPBP3, GTSE1, H1-0, HACD1, HCK, HCLS1, HDAC6, HEMK1, HEXB, HGF, HIC2, HIF1A, HINT1,
HIP1, HIP1R, HIRIP3, HLA-DRB4, HMGN4, HNRNPA1, HNRNPA1P3, HNRNPU, HNRNPUL1, HOXA10, HOXA4, HOXA5, HOXA6, HOXA7, HOXB9, HPGD, HPGDS, HS2ST1, HSD17B12, HSPA1B, HTATIP2, HTR1F, HYAL2, HYPK, ICOSLG,
ID2, IER2, IFI16, IFI44, IFITM1, IGF2R, IGFBP7, IGFLR1, IKBKB, IKZF1, IL10RB, IL17RA, IL1RN, IL2RA, IL6R, IQCE, IQGAP1, IRAK1, ISG20L2, ISOC1, ISOC2, ITGA7, ITGAL, ITGAV, ITGAX,
ITGB2, ITGB7, ITM2A, JAK1, KATNB1, KCTD13, KDM5B, KHDRBS1, KHNYN, KIAA0930, KIFAP3, KIR3DL2, KLC1, KLRK1, KMT2A, KNOP1, KPNA1, KRI1, KRT10, KRTAP5-8, KTN1, KYNU, L1TD1, LAIR1, LAMA5,
LAMB2, LAMC3, LAMP1, LAMP2, LAPTM5, LAT2, LAX1, LCP1, LEPROTL1, LGALS1, LGALS3BP, LGR5, LHFPL2, LILRA1, LILRA2, LILRB2, LILRB4, LNPEP, LOXL1, LRFN4, LRP10, LRRC20, LRRC8B, LRRN2, LST1,
LTB4R, LUZP1, LYRM1, LYSET, M6PR, MACF1, MACIR, MAGEF1, MALT1, MAN1A1, MANSC1, MAP2K2, MAPK13, MAPKAPK2, MAPRE2, MAST4, MATR3, MAZ, MBNL1, MCF2L, MCTP2, MDK, MED8, MEIS1, METAP1,
METTL25B, MFN2, MFSD1, MGAT5, MGST2, MICAL1, MLLT10, MMP2, MN1, MPL, MPPE1, MR1, MRC1, MROH7, MRPL35, MRPS2, MRPS22, MSMB, MSRB1, MUC4, MVB12B, MYH11, MYO1F, MYO5C, MYRF,
N4BP2L2, NAA16, NAGA, NAGPA, NBL1, NCF1, NDUFB8, NDUFC1, NDUFS7, NEDD4, NET1, NHERF2, NINJ2, NIPBL, NIT2, NKG7, NKIRAS2, NLRP3, NME4, NONO, NPM1, NPR3, NR2F2, NRGN, NSFL1C,
NTRK2, NUDT11, NUP210, NUP50, NUP62, NXPE3, OAZ1, OCEL1, OGG1, OLA1, OLFM4, OSBPL1A, OSBPL8, P2RX3, P4HB, PAGR1, PARL, PBX3, PCNX1, PCYT1A, PDCD4, PDIA5, PECAM1, PEX3, PGF,
PI4KB, PIGP, PILRA, PIP4K2C, PITPNA, PITPNB, PKM, PLA2G4A, PLAUR, PLD3, PLEC, PLEKHB2, PLIN3, PLOD1, PLPBP, PLSCR3, PLXNB2, PLXNC1, PMAIP1, PML, PMM1, POLD4, POLE, POLH, POLR2J3,
POU4F1, PPIF, PPL, PPP1R16B, PPP1R2, PPT1, PRF1, PRKCD, PRKCH, PRKCQ, PRMT2IP, PRRG4, PSD4, PSEN1, PSMB8, PTAFR, PTGIR, PTHLH, PTK2B, PTMS, PTP4A3, PTPN14, PTPN22, PTPN9, PTPRCAP,
PUDP, PYCARD, PYCR1, RAB11A, RAB29, RAB3D, RAB4B, RAB6A, RAC2, RALGDS, RANBP2, RANGAP1, RANGRF, RASL10A, RASSF2, RASSF4, RASSF7, RBKS, RBM47, RBPMS, RECK, REPS1, RER1, RFC5, RFX2,
RGS14, RHOH, RIMS1, RIPOR1, RMND5B, RNASE2, RNASE3, RNASE6, RNF167, RNF19B, RNPEPL1, RP1-170O19.21, RP1-8B22.1, RP11-404K5.1, RP11-785H5.1, RP4-581F12.2, RPL36, RPP40, RPS6KA1, RPS6KA2, RRBP1, RRP7A, RSPH6A, RUNX1, RUNX1T1,
RXRA, S100A4, S100A6, SAC3D1, SAFB2, SCN2A, SCPEP1, SDF4, SDHD, SEC23B, SEL1L3, SELPLG, SEPHS2, SEPTIN11, SEPTIN9, SERP1, SERPINE2, SESN1, SFMBT1, SH3GLB2, SINHCAF, SIPA1, SIPA1L1, SIRPA, SIRPAP1,
SIRPB1, SLA, SLC12A4, SLC15A2, SLC16A3, SLC17A5, SLC17A9, SLC18A2, SLC1A4, SLC24A3, SLC25A44, SLC27A3, SLC31A1, SLC36A1, SLC44A4, SLC52A2, SLC67A1, SLC68A1, SLC7A1, SLC8B1, SLC9A6, SMCO4, SMIM8, SMPD1, SMYD2,
SNRNP25, SNX10, SORL1, SPARC, SPG21, SPI1, SPRY1, SRGN, SRI, SRRT, ST18, STAM, STAMBP, STAP1, STAT4, STAT5A, STAT5B, STK32B, STOM, STS, SUPV3L1, SYK, SYNCRIP, SYNGR2, SZRD1,
TADA3, TAF1B, TASL, TBCD, TBL2, TBXA2R, TDRD7, TEAD4, TEX10, TEX11, TFEB, TFPI, TGFA, TGFB1I1, TGFBR2, TGFBRAP1, TGOLN2, THAP11, THBS4, THTPA, TIE1, TIGAR, TIMM17B, TK2, TM4SF1,
TMEM126B, TMEM268, TMPO, TNFAIP2, TNFRSF10B, TNFRSF21, TNFRSF25, TNFRSF4, TNFSF13, TNPO2, TNPO3, TNS3, TOLLIP, TOR1AIP1, TPD52, TPP1, TRABD, TRAF3IP3, TRAPPC10, TRAV13-2, TREX1, TRH, TRIM16L, TRIM24, TRIM38,
TRIM44, TRMT1, TRPM4, TSPAN7, TTC3, U6, UBE2E1, UBR5, UGGT1, UNC119, UPB1, UPF1, UQCRC1, USP34, VAV3, VGLL4, VPS37C, WASF1, WDR59, WHAMMP2, WWC3, YES1, YKT6, Z82188.1, ZDHHC13,
ZNF16, ZNF318, ZNF446, ZNF544, ZNF592, ZNF85
